Organism: Homo sapiens
Source: miEAA, GO Annotations indirect mature

microRNAs (13):
hsa-miR-4684-5p hsa-miR-6849-3p hsa-miR-3675-3p hsa-miR-3926 hsa-miR-205-3p hsa-miR-16-5p hsa-miR-4786-3p hsa-miR-606 hsa-miR-548s hsa-miR-95-5p hsa-miR-218-5p hsa-miR-3190-5p hsa-miR-10b-5p

microRNA set: negative regulation of dopamine secretion (GO:0033602)
